# negative regulation of signal transduction by p53 class mediator (GO:1901797)

Organism: Caenorhabditis elegans
Source: WormEnrichr library Coexpression Predicted GO Biological Process 2018
Set type: genes predicted for the term from their co-expression with genes already linked to it

Genes (147):
rfc-3, F22B5.10, dcn-1, hda-3, mag-1, eme-1, taf-10, sdz-28, lin-37, ceh-21, dpff-1, rbx-1, fndc-1, smo-1, rad-23, ssup-72, pola-1, asd-1, bub-3, set-1, mdf-2, cpf-2, ccch-5, skr-2, snrp-3,
snr-3, kle-2, saps-1, F38C2.7, spcs-2, skr-10, cyb-3, repo-1, flh-3, ran-1, mrg-1, efl-1, ubc-3, dss-1, swan-1, rnr-2, pen-2, ung-1, snr-6, rpa-2, cyn-10, elof-1, sur-6, bir-1, ubc-9,
rbm-22, kbp-1, pmlr-1, pph-6, cdk-1, dlc-1, act-2, K08E4.2, rfc-2, rsp-6, ddi-1, ubc-16, ensa-1, mis-12, cyb-1, ubc-18, mdt-18, T20B12.7, thoc-3, ari-1.2, snfc-5, ned-8, snr-4, rnh-2, lin-53,
bud-31, tbx-9, pqbp-1.1, blos-4, snr-5, rpb-7, rba-1, ubc-12, cdk-4, tsp-12, pap-1, lsm-1, dpy-30, mcm-7, memb-2, flh-1, cyn-12, rnp-3, tipn-1, T19H12.2, kbp-2, prps-1, cul-1, hel-1, sut-6,
tsen-2, Y116A8C.19, cpsf-4, ceh-39, pold-2, fzy-1, rab-21, F49C12.11, cdl-1, crn-1, wdr-5.1, snr-2, epg-2, mei-1, epg-6, lin-65, rpb-4, apc-11, pole-2, lgg-3, taf-11.1, gtf-2F2, dscc-1, sftb-6, srdf-2.1,
atg-18, npp-18, R02C2.1, nrde-3, zen-4, dad-1, F56F11.4, pri-1, lin-54, cks-1, pcn-1, arv-1, spr-3, rnp-4, unc-37, rsp-4, sup-36, rsp-2, skr-7, his-72, baf-1, tba-1
